Organism: Homo sapiens
Source: Enrichr library BioPlex 2017
Set type: proteins that physically interact with the named protein or belong to its complex
Resource: http://bioplex.hms.harvard.edu/

Genes (10):
- CANX (calnexin)
- GALNS (galactosamine (N-acetyl)-6-sulfatase)
- N4BP2L2 (NEDD4 binding protein 2 like 2)
- NR2F2 (nuclear receptor subfamily 2 group F member 2)
- PCBP3 (poly(rC) binding protein 3)
- TOR3A (torsin family 3 member A)
- TUBB3 (tubulin beta 3 class III)
- WLS (Wnt ligand secretion mediator)
- WNT11 (Wnt family member 11)
- WNT5A (Wnt family member 5A)

Set: WNT16
